Organism: Danio rerio
Source: ZFIN single-gene phenotypes, by affected structure or process
Aspect: biological process

Genes whose perturbation gives this phenotype (2):
- pak1 (p21 protein (Cdc42/Rac)-activated kinase 1): (process quality) WT + MO2-pak1 ZDB-PUB-140516-11
- pbx4 (pre-B-cell leukemia transcription factor 4): (process quality) pbx4<b557/b557> (AB) ZDB-PUB-160116-5

Further genes annotated to more specific terms (1):
cadm4

Phenotype: bulbus arteriosus development
The process whose specific outcome is the progression of the bulbus arteriosus over time, from its formation to the mature structure. The bulbus arteriosus is an elastic heart chamber.
Identifier: GO:0003232
Parent terms: is a cardiac chamber development
Child terms with annotated genes: bulbus arteriosus morphogenesis (1)
